PMC6604319-13072 2019 278 MOESM3 ESM.xlsx-GSEA TET1-Unnamed 2 TET1
Homo sapiens, Enrichr library Rummagene transcription factors

Study: PMC6604319
Set type: gene sets mined from supplementary tables of open-access papers
Resource: https://rummagene.com/

Genes (141):
- EIF3M (eukaryotic translation initiation factor 3 subunit M)
- RPL14 (ribosomal protein L14)
- RPS17 (ribosomal protein S17)
- RPS29 (ribosomal protein S29)
- RPL7A (ribosomal protein L7a)
- EIF1AD (eukaryotic translation initiation factor 1A domain containing)
- EIF2S1 (eukaryotic translation initiation factor 2 subunit alpha)
- EIF3CL (eukaryotic translation initiation factor 3 subunit C like)
- RPL34 (ribosomal protein L34)
- RPL37 (ribosomal protein L37)
- LARP1 (La ribonucleoprotein 1, translational regulator)
- EIF4EBP1 (eukaryotic translation initiation factor 4E binding protein 1)
- RPL9 (ribosomal protein L9)
- RPS21 (ribosomal protein S21)
- EIF2B1 (eukaryotic translation initiation factor 2B subunit alpha)
- EIF4E (eukaryotic translation initiation factor 4E)
- YAE1 (YAE1 maturation factor of ABCE1)
- MTIF2 (mitochondrial translational initiation factor 2)
- RPS26 (ribosomal protein S26)
- RPL36A (ribosomal protein L36a)
- RPL30 (ribosomal protein L30)
- RPS14 (ribosomal protein S14)
- EIF4G2 (eukaryotic translation initiation factor 4 gamma 2)
- RPS9 (ribosomal protein S9)
- EIF2B4 (eukaryotic translation initiation factor 2B subunit delta)
- EIF2S2 (eukaryotic translation initiation factor 2 subunit beta)
- RPL38 (ribosomal protein L38)
- PABPC3 (poly(A) binding protein cytoplasmic 3)
- EIF4B (eukaryotic translation initiation factor 4B)
- EIF4E2 (eukaryotic translation initiation factor 4E family member 2)
- RPS20 (ribosomal protein S20)
- RPS7 (ribosomal protein S7)
- EIF3L (eukaryotic translation initiation factor 3 subunit L)
- RPL19 (ribosomal protein L19)
- RPLP1 (ribosomal protein lateral stalk subunit P1)
- RPL22 (ribosomal protein L22)
- EIF3H (eukaryotic translation initiation factor 3 subunit H)
- RPL4 (ribosomal protein L4)
- EIF3A (eukaryotic translation initiation factor 3 subunit A)
- RPL8 (ribosomal protein L8)
- RPL27A (ribosomal protein L27a)
- RPL29 (ribosomal protein L29)
- RPS3A (ribosomal protein S3A)
- RPS15 (ribosomal protein S15)
- RPL32 (ribosomal protein L32)
- EIF2B2 (eukaryotic translation initiation factor 2B subunit beta)
- RPL13 (ribosomal protein L13)
- EIF4A1 (eukaryotic translation initiation factor 4A1)
- RPL26L1 (ribosomal protein L26 like 1)
- EIF5 (eukaryotic translation initiation factor 5)
- RPLP2 (ribosomal protein lateral stalk subunit P2)
- EIF2B3 (eukaryotic translation initiation factor 2B subunit gamma)
- EIF5B (eukaryotic translation initiation factor 5B)
- COPS5 (COP9 signalosome subunit 5)
- AGO2 (argonaute RISC catalytic component 2)
- RPS12 (ribosomal protein S12)
- RPS15A (ribosomal protein S15a)
- EIF4H (eukaryotic translation initiation factor 4H)
- EIF3D (eukaryotic translation initiation factor 3 subunit D)
- RPL6 (ribosomal protein L6)
- RPL39 (ribosomal protein L39)
- RPL5 (ribosomal protein L5)
- EIF3K (eukaryotic translation initiation factor 3 subunit K)
- RPS23 (ribosomal protein S23)
- DHX33 (DEAH-box helicase 33)
- EIF2A (eukaryotic translation initiation factor 2A)
- RPS2 (ribosomal protein S2)
- RPS8 (ribosomal protein S8)
- RPL3 (ribosomal protein L3)
- PAIP1 (poly(A) binding protein interacting protein 1)
- RPL23 (ribosomal protein L23)
- RPS4X (ribosomal protein S4 X-linked)
- EIF3J (eukaryotic translation initiation factor 3 subunit J)
- EIF4G3 (eukaryotic translation initiation factor 4 gamma 3)
- RPLP0 (ribosomal protein lateral stalk subunit P0)
- DDX3X (DEAD-box helicase 3 X-linked)
- RPL18A (ribosomal protein L18a)
- EIF3G (eukaryotic translation initiation factor 3 subunit G)
- DENR (density regulated re-initiation and release factor)
- RPS27A (ribosomal protein S27a)
- RPS10 (ribosomal protein S10)
- UBA52 (ubiquitin A-52 residue ribosomal protein fusion product 1)
- RPSA2 (ribosomal protein SA 2)
- RPL11 (ribosomal protein L11)
- RPS26P11 (ribosomal protein S26 pseudogene 11)
- RPS16 (ribosomal protein S16)
- RPS3 (ribosomal protein S3)
- RPSA (ribosomal protein SA)
- EIF2B5 (eukaryotic translation initiation factor 2B subunit epsilon)
- DHX29 (DExH-box helicase 29)
- RPL36 (ribosomal protein L36)
- EIF6 (eukaryotic translation initiation factor 6)
- EIF1AX (eukaryotic translation initiation factor 1A X-linked)
- RPL7 (ribosomal protein L7)
- RPL37A (ribosomal protein L37a)
- EIF3I (eukaryotic translation initiation factor 3 subunit I)
- RPLP0P6 (ribosomal protein lateral stalk subunit P0 pseudogene 6)
- RPL18 (ribosomal protein L18)
- RPL31 (ribosomal protein L31)
- RPS11 (ribosomal protein S11)
- EIF3F (eukaryotic translation initiation factor 3 subunit F)
- ABCE1 (ATP binding cassette subfamily E member 1)
- RPL28 (ribosomal protein L28)
- RPS28 (ribosomal protein S28)
- EIF4G1 (eukaryotic translation initiation factor 4 gamma 1)
- RPS5 (ribosomal protein S5)
- RPL37AP8 (ribosomal protein L37a pseudogene 8)
- RPS27 (ribosomal protein S27)
- RPL27 (ribosomal protein L27)
- RPL35A (ribosomal protein L35a)
- RPS6 (ribosomal protein S6)
- EIF1 (eukaryotic translation initiation factor 1)
- EIF2S3 (eukaryotic translation initiation factor 2 subunit gamma)
- RPS19 (ribosomal protein S19)
- RPL17 (ribosomal protein L17)
- PABPC1 (poly(A) binding protein cytoplasmic 1)
- EIF1B (eukaryotic translation initiation factor 1B)
- MTIF3 (mitochondrial translational initiation factor 3)
- EIF2S3B (eukaryotic translation initiation factor 2 subunit gamma B)
- RPL10A (ribosomal protein L10a)
- MCTS1 (MCTS1 re-initiation and release factor)
- EIF4A2 (eukaryotic translation initiation factor 4A2)
- TICRR (TOPBP1 interacting checkpoint and replication regulator)
- RPL26 (ribosomal protein L26)
- MTFMT (mitochondrial methionyl-tRNA formyltransferase)
- RPS24 (ribosomal protein S24)
- EIF2D (eukaryotic translation initiation factor 2D)
- RPL21 (ribosomal protein L21)
- RPS18 (ribosomal protein S18)
- EIF3C (eukaryotic translation initiation factor 3 subunit C)
- RPL12 (ribosomal protein L12)
- RPL23A (ribosomal protein L23a)
- RPS25 (ribosomal protein S25)
- EIF3E (eukaryotic translation initiation factor 3 subunit E)
- RBM4 (RNA binding motif protein 4)
- RPL24 (ribosomal protein L24)
- EIF1AY (eukaryotic translation initiation factor 1A Y-linked)
- RPL15 (ribosomal protein L15)
- EIF3B (eukaryotic translation initiation factor 3 subunit B)
- RPS13 (ribosomal protein S13)
- RPL13A (ribosomal protein L13a)
